Regulator: MED1 (mediator complex subunit 1)
Organism: Homo sapiens
Source: RegNetwork

Targets (33):
GATA4, GATA6, RARA, SULT2A1, TP53, BRCA1, GATA3, NR1H2, NR1I3, VDR, RORA, AURKA, PPARG, ESR1, PPARA, MDM2, GATA1, THRB, NR4A1, MED25, MED14, YWHAH, RXRA, UBE2C, MED1,
AR, THRA, MED9, MED8, ESR2, PPARGC1A, HNF4A, MED12
